Organism: Homo sapiens
Source: miEAA, miRPathDB WikiPathways mature

microRNAs (2):
hsa-miR-106a-5p, hsa-miR-24-3p

microRNA set: Serotonin Transporter Activity
